# SF268

Organism: Homo sapiens
Source: Harmonizome dataset CCLE Cell Line Gene CNV Profiles
Set type: cell line
Association: gene-cell line associations by copy number variation of gene across cell lines
Measurement: copy number variation by microarray

High copy number (684):
ARCN1 NECTIN1 EXPH5 ELMOD1 CBL TRAPPC4 CENATAC NLRX1 MFRP CNTN5 ZC3H12C USP2 KMT2A HMBS HINFP ARHGEF12 C11orf87 ABCG4 MIR3656 PHLDB1 GRIA4 POU2F3 ALKBH8 LOC643923 BUD13
DDX6 SLC37A4 TRIM29 MCAM CXCR5 JHY H2AX TREH RPL23AP64 C2CD2L HYOU1 ZPR1 THY1 TLCD5 MSANTD4 TTC36 DDX10 RPS25 DRC12 BCL9L USP2-AS1 MIR4492 IFT46 UPK2 FGGY
SLN VPS11 OAF RDX C1QTNF5 RNF26 LOC649133 NHERF4 DPAGT1 FOXR1 TMEM25 LOC100131626 CRTAM UBASH3B POGLUT3 ACAT1 C11orf65 ATM NPAT CUL5 RAB39A GUCY1A2 SLC35F2 CWF19L2 C11orf58
NCR3LG1 OR7E14P PIK3C2A RPS13 KCNJ11 ABCC8 PLEKHA7 C8orf34 TRPC6 MIR3920 TALDO1 AP2A2 DEAF1 GATD1 CHID1 TMEM80 EPS8L2 DRD4 CDHR5 LOC171391 SCT RPLP2 CEND1 CRACR2B CD151
TSPAN4 SLC25A22 POLR2L PIDD1 SNORA52 PNPLA2 TMEM123 MMP7 MMP20 ANGPTL5 CEP126 DYNC2H1 YAP1 BIRC2 BIRC3 ARHGAP42 NUCB2 KRTAP5-2 KRTAP5-AS1 KRTAP5-1 KRTAP5-4 DUSP8 WTAPP1 MMP3 MMP12
MMP1 MMP10 DCUN1D5 MMP13 KRTAP5-3 CFAP300 FAM99A FAM99B CNR1 DKK3 USP47 MICAL2 MMP27 MMP8 BRSK2 TOLLIP-DT MUC2 TOLLIP MUC5B MUC6 PGR CALCB INSC CACNA1E KRTAP5-5
PTH TEAD1 SOX6 BMAL1 BTBD10 CALCA CYP2R1 PDE3B LOC221122 TP53I11 TSPAN18 PARVA CD82 TTC17 ALKBH3 MIR129-2 ALKBH3-AS1 SEC14L1P1 ALX4 MIR670 SYT13 PRDM11 ACCSL C11orf96 HSD17B12
LINC00958 RASSF10 ADCY8 EXT2 ACCS PAX6-AS1 BET1L CIMAP1A RIC8A NLRP6 PGGHG IFITM5 IFITM2 IFITM3 IFITM1 SIGIRR PKP3 ANO9 RPL27A SNORA3B TRIM66 SNORA3A ASCL3 AKIP1 C11orf16
TMEM9B NRIP3 SIRT3 TUB EIF3F NLRP10 TLE1 OR10A6 OR10A3 SNORA23 IPO7 ADM PSMD13 B4GALNT4 PTDSS2 STK33 DENND2B SCUBE2 MIR5691 KRT8P41 RNH1 LYVE1 MIR4485 MTRNR2L8 RNF141
RASSF7 LRRC56 MIR210 LMNTD2 HRAS MIR210HG IRF7 AMPD3 OR5P3 OR5E1P DENND5A SPATA31D5P SPATA31D3 SPATA31D1 SPATA31D4 LOC644656 ZNF143 LOC283299 OR56A1 CTR9 EIF4G2 SNORD97 IRAG1-AS1 PHRF1 LOC143666
RBMXL2 ZNF214 NLRP14 CSNK2A3 IRAG1 WEE1 TMEM41B OR2D2 ARFIP2 OR2AG1 OR10A4 OR6A2 OR10A2 TIMM10B ILK RRP8 TAF10 DNHD1 OR2AG2 DCHS1 TPP1 GVINP1 OR10A5 MRPL17 ZBED5
ZBED5-AS1 HPX SMPD1 APBB1 OR52L1 LINC02914 OR56A4 OR2D3 OR52N1 LRRC66 SGCB ZNF215 SYT9 OR56B1 OR52N4 TRIM34 OR52D1 OVCH2 CYB5R2 OR56B4 TRIM5 OLFML1 TRIM22 HNRNPCL1 LOC649330
UBQLNL UBQLN3 OR52H1 TRIM3 OR52B6 OR52E6 OR52N2 OR56A3 OR56A5 SYNE3 OR52I2 OR52I1 GLRX5 SCARNA13 SNHG10 TRIM68 AMN CNGA4 FHIP1B OR52B2 OR52W1 C11orf42 ZNF839 LOC440028 OR51G2
OR51G1 OR52E2 MOK OR51T1 OR52A5 OR52A1 WDR20 COX8C BTBD7 OR52K1 OR52K2 OR52R1 OR51F2 OR51F1 OR51S1 OR51A7 DEGS2 EVL TCL1A TCL1B TCL6 TUNAR DCUN1D4 SPATA18 LINC01550
FSHB MIR203B MIR203A KIF26A ASPG TRAF3 CDC42BPB GSC ATP5MJ RD3L TDRD9 PPP1R13B-DT OR51B6 OR51B2 VRK1 OR51M1 OR51B4 MIR4299 GSKIP MIR610 ATG2B KIF18A C14orf132 BDKRB2 OR51Q1
BDKRB1 CAVIN3 HBE1 HBD HBBP1 OR51V1 HBB SNORA28 EIF5 PPFIBP2 BEGAIN WDR25 SLC25A47 OR51I1 WARS1 SLC25A29 MIR345 YY1 SBF2-AS1 MOB2 LINC00523 DLK1 MEG8 SNORD113-1 SNORD113-2
SNORD114-31 SNORD113-5 MIR433 SNORD113-4 SNORD114-20 MIR2392 MIR654 SNORD114-11 MIR495 MIR1185-1 SNORD114-13 MIR758 SNORD113-9 SNORD114-12 MIR543 MIR431 SNORD114-30 SNORD113-6 SNORD113-7 MIR381 SNORD114-16 MIR380 MIR376C SNORD114-15 SNORD114-17
SNORD114-4 MIR376B MIR136 SNORD114-5 SNORD114-6 SNORD114-1 MIR379 MIR323A MIR300 SNORD114-10 RTL1 MIR337 MIR493 MIR376A1 SNORD114-2 MIR494 SNORD114-7 SNORD114-9 SNORD114-29 MIR329-2 MIR1185-2 MIR889 SNORD114-8 MIR299 MIR1197
MIR1193 MIR487B MIR127 MIR376A2 SNORD114-28 SNORD114-26 MIR329-1 MIR432 SNORD114-18 MIR539 MIR665 SNORD114-22 SNORD114-23 SNORD114-21 SNORD114-27 SNORD114-24 MIR411 SNORD114-25 SNORD114-14 SNORD114-3 SNORD114-19 MIR770 MEG3 MIR656 MIR382
MIR323B MIR655 MIR541 MIR377 MIR487A MEG9 MIR134 MIR485 MIR412 MIR154 MIR409 MIR369 MIR410 MIR496 MIR668 LINC00605 MMP26 OR51L1 TNFAIP2 EXOC3L4 OR52J3 PRIMA1 MIR3173 DICER1 CINP
SETD3 CCDC85C SWAP70 CCNK HSP90AA1 DIO3OS MIR1247 DIO3 MARK3 OR52M1 TRIM64 TRIM21 DICER1-AS1 GON7 UBR7 ANKRD9 MIR4309 RCOR1 TECPR2 ARL14EP OR51I2 SERPINA4 SERPINA5 SERPINA13P SERPINA3
BDNF PAPOLA HNRNPKP3 HBG2 AK7 KCNA4 HHIPL1 OR51E2 ZFYVE21 XRCC3 PPP1R13B SERPINA11 OR51D1 OR5P2 OR51E1 C11orf40 LINC00239 OR51B5 PPP2R5C CLMN TRMT61A CKB BAG5 API5 GALNT18
SERPINA6 SERPINA10 PPP4R4 IFI27L2 IFI27L1 IFI27 DDX24 OTUB2 FAM181A FAM181A-AS1 CCDC197 ASB2 MPPED2 KLC1 HBG1 SERPINA1 COA8 MMUT COPB1 SERPINA12 CYP46A1 EML1 OR52N5 PRAMEF2 DNAJC24
OR52B4 IMMP1L PAX6 DCDC1 LIN7C BDNF-AS PSMA1 METTL15 SERPINA9 CLBA1 CDCA4 SBF2 UNC79 MIR4710 ELP4 GPR132 CCDC34 LGR4 NUDT14 PLD4 AHNAK2 CEP170B VESTAR INF2 AKT1
ZBTB42 ADSS1 SIVA1 RRAS2 BTBD6 FAR1 TMEM179 C14orf180 FGF1 MIR4687 CENPQ JAG2 ASMT AKAP17A DYNC1H1 SPON1 LOC100129345 BBOX1 FIBIN PACS2 CRIP1 CRIP2 TEDC1 MTA1 CD99P1
LINC00102 CD99 BRF1 CCKBR LHFPL6 STIM1 OR52E8 RRM1 TEX22 XG LOC100506082 USH1C DHRSX ZBED1 SLC25A6 CRLF2 MIR3690 IL3RA ASMTL-AS1 CSF2RA LOC100507205 MIR4305 COG6 EIF3M WT1-AS
ASMTL P2RY8 TXNDC2 VAPA GTPBP6 PLCXD1 OR52E4 RAB31 TMEM121 SHOX WT1 LINC00685 RCN1 PPP4R1 TWSG1 RALBP1 CCDC73 PRRG4 PPP2R3B LRRC30 NDUFV2 ANKRD12 LAMA1 LINC00668 QSER1
LINC01387 MIR4317 RAG1 RAG2 IFTAP COMMD9 DEPDC7 RAB12 MTCL1

Low copy number (213):
ACTR2, EIPR1, TMEM254-AS1, MLLT3, SLC5A9, GLCCI1, CHST8, PSMC6, STYX, LOC100506274, SIGLEC12, PITPNC1, DDX11L2, CYS1, KLF11, GRHL1, ADI1, RNASEH1, RNASEH1-DT, TRAPPC12, CASC16, RORC, SNORA80B, ODC1, LINC01304,
MIR4261, RRM2, SEC22C, RPS7, COLEC11, GRASLND, LOC400940, LINC00487, SOX11, HACD2, MIR3125, CACNB4, WASH2P, KCNF1, PDIA6, ATP6V1C2, LINC00570, SLC66A3, MYT1L-AS1, PXDN, ID2, KIDINS220, CPSF3, ITGB1BP1, IAH1,
RSAD2, SILC1, MIR4262, NTSR2, SPATA6, LOC100506474, TRIB2, MIR4329, ALG13, CAPN6, TRPC5OS, C10orf90, MIR4429, CIMIP5, E2F6, MBOAT2, ADAM17, YWHAQ, CMPK2, LPIN1, SERTM2, DCX, NXT2, RTL9, CRIPTO3,
KCNE5, AMOT, NMBR, LINC01249, GREB1, FLJ33534, ROCK2, UMAD1, ACP1, RNF144A, VTA1, FREM1, MIR548Q, AMMECR1, TRPC5, ADAMTSL1, SNORD96B, SNORA14B, TOMM20, ALKAL2, LINC01115, TMEM18, PDZRN4, ADGRG6, ACSL4,
GUCY2F, SH3YL1, TPO, NOL10, LINC01015, HPCAL1, CHRDL1, LHFPL1, DCT, LINC00298, MIR3978, ERC2, MIR92A1, MIR17, MIR20A, MIR18A, MIR17HG, MIR19A, MIR19B1, TGDS, LINC00299, SOX21, GPR180, GPC6-AS2, OXGR1,
LINC00359, FAM110C, PAK3, SLITRK1, SLITRK6, NDFIP2-AS1, LINC00379, LINC00410, DNAJC3, GPC5-AS1, TMEM164, MBNL2, RBM26, RBM26-AS1, LINC00433, SLITRK5, MIR4500, GLIS3, POU4F1, LINC00351, NDFIP2, TNR, MIR3665, SPRY2, MIR622,
LINC00331, OBI1, MYT1L, MIR4500HG, LINC00353, DZIP1, SLAIN1, RNU6-69P, UGGT2, LINC00446, SCEL, LINC00559, CRIPAK, LOC100129917, GMEB2, TMED11P, RNF212, ATP5ME, SLC49A3, MYL5, LOC100130872, SPON2, PCGF3, TAF1B, APOBEC3A,
RTL4, ZNF141, ZNF876P, UVSSA, MAEA, HS6ST3, CTBP1-DT, ABCA11P, ZNF732, PDE6B, ZNF721, CDCA7L, PIGG, IDUA, FGFRL1, SLC26A1, CCL4, ASAP2, CT45A1, GAK, FRMPD2B, EDNRB, GSTTP2, CPLX1, LINC00333,
CT45A3, CT45A2, RRAGA, AGBL1, TMEM175, DGKQ, AGBL4, RPS6, SCARNA8, PLIN2, CTBP1, GRM8, HAUS6
